frontonasal dysplasia 1
Caenorhabditis elegans, Alliance of Genome Resources disease annotations

A frontonasal dysplasia that is characterized by hypertelorism, wide nasal bridge, broad columella, widened philtrum, widely separated narrow nares, poor development of nasal tip, midline notch of the upper alveolus, columella base swellings and a low hairline, and has material basis in homozygous mutation in the aristaless-like homeobox-3 gene (ALX3) on chromosome 1p13.

Identifier: DOID:0081045
Synonyms: FND1
Parent terms: is a autosomal recessive disease; is a frontonasal dysplasia; is a dysostosis; is a Hypertelorism
Evidence codes: IEA electronic annotation

Associated genes (2):
- ceh-53 (Homeobox domain-containing protein): implicated via orthology, IEA based on ALX3 (Hsa)
- dsc-1 (Homeobox protein dsc-1): implicated via orthology, IEA based on ALX3 (Hsa)
